microRNA set: epidermal growth factor-activated receptor activity
Species: Homo sapiens
Database: miEAA, miRPathDB GO Molecular function mature

microRNAs (3):
- hsa-miR-4495
- hsa-miR-152-3p
- hsa-miR-323a-3p
